# TG(22:1(13Z)/18:0/20:5(5Z,8Z,11Z,14Z,17Z))

Organism: Homo sapiens
Source: Harmonizome dataset HMDB Metabolites of Enzymes
Set type: metabolite
Association: protein-metabolite associations by manual literature curation
Measurement: association by literature curation

Genes (34):
APOA1, APOA4, APOA5, APOB, APOC3, APOE, CD36, CEL, CES1, CETP, CPT1A, CPT1B, CPT2, DGAT1, DGAT2, LIPA, LIPC, LIPE, LIPF, LIPG, LPL, MGLL, MOGAT1, MOGAT2, MOGAT3,
MTTP, P4HB, PLB1, PNLIP, PNLIPRP1, PNLIPRP2, PNPLA3, PNPLA4, SLC27A1

Link: http://www.hmdb.ca/metabolites/HMDB51472
